Organism: Xenopus laevis
Source: Alliance of Genome Resources disease annotations
Further genes annotated only to more specific terms: 599
Evidence codes: IEA electronic annotation

Associated genes (124):
- akt1.L (AKT serine/threonine kinase 1 L homeolog): marker via orthology, IEA based on AKT1 (Hsa) | implicated via orthology, IEA based on AKT1 (Hsa)
- akt1.S (AKT serine/threonine kinase 1 S homeolog): implicated via orthology, IEA based on AKT1 (Hsa) | marker via orthology, IEA based on AKT1 (Hsa)
- anxa1.2.L (annexin A1 gene 2 L homeolog): marker via orthology, IEA based on ANXA1 (Hsa)
- anxa1.2.S (annexin A1 gene 2 S homeolog): marker via orthology, IEA based on ANXA1 (Hsa)
- anxa1.3.L (annexin A1 gene 3 L homeolog): marker via orthology, IEA based on ANXA1 (Hsa)
- anxa1.3.S (annexin A1 gene 3 S homeolog): marker via orthology, IEA based on ANXA1 (Hsa)
- anxa1.L (annexin A1 gene 1 L homeolog): marker via orthology, IEA based on ANXA1 (Hsa)
- anxa1.S (annexin A1 gene 1 S homeolog): marker via orthology, IEA based on ANXA1 (Hsa)
- ar.L (androgen receptor L homeolog): marker via orthology, IEA based on AR (Hsa)
- bcl2.L (B-cell CLL/lymphoma 2 L homeolog): marker via orthology, IEA based on BCL2 (Hsa) | implicated via orthology, IEA based on BCL2 (Hsa)
- bcl2.S (B-cell CLL/lymphoma 2 S homeolog): implicated via orthology, IEA based on BCL2 (Hsa) | marker via orthology, IEA based on BCL2 (Hsa)
- birc5.L (baculoviral IAP repeat containing 5 L homeolog): marker via orthology, IEA based on BIRC5 (Hsa)
- birc5.S (baculoviral IAP repeat containing 5 S homeolog): marker via orthology, IEA based on BIRC5 (Hsa)
- birc5l.L (baculoviral IAP repeat-containing 5 like L homeolog): marker via orthology, IEA based on BIRC5 (Hsa)
- birc5l.S (baculoviral IAP repeat-containing 5 like S homeolog): marker via orthology, IEA based on BIRC5 (Hsa)
- brca2.L (BRCA2, DNA repair associated L homeolog): implicated via orthology, IEA based on BRCA2 (Hsa)
- casp6.L (caspase 6 L homeolog): marker via orthology, IEA based on CASP6 (Hsa)
- ccnd1.L (cyclin D1 L homeolog): implicated via orthology, IEA based on CCND1 (Hsa) | marker via orthology, IEA based on CCND1 (Hsa)
- ccnd1.S (cyclin D1 S homeolog): implicated via orthology, IEA based on CCND1 (Hsa) | marker via orthology, IEA based on CCND1 (Hsa)
- ccnd2.L (cyclin D2 L homeolog): implicated via orthology, IEA based on CCND2 (Hsa)
- ccnd2.S (cyclin D2 S homeolog): implicated via orthology, IEA based on CCND2 (Hsa)
- cd44.L (CD44 molecule (IN blood group) L homeolog): marker via orthology, IEA based on CD44 (Hsa)
- cd44.S (CD44 molecule (IN blood group) S homeolog): marker via orthology, IEA based on CD44 (Hsa)
- cdh1.L (cadherin 1, type 1 L homeolog): implicated via orthology, IEA based on CDH1 (Hsa)
- cdh1.S (cadherin 1, type 1 S homeolog): implicated via orthology, IEA based on CDH1 (Hsa)
- cdkn1a.L (cyclin-dependent kinase inhibitor 1A L homeolog): implicated via orthology, IEA based on CDKN1A (Hsa) | marker via orthology, IEA based on CDKN1A (Hsa)
- cdkn1a.S (cyclin-dependent kinase inhibitor 1A S homeolog): implicated via orthology, IEA based on CDKN1A (Hsa) | marker via orthology, IEA based on CDKN1A (Hsa)
- chd4.L (chromodomain helicase DNA binding protein 4 L homeolog): marker via orthology, IEA based on CHD4 (Hsa)
- chd4.S (chromodomain helicase DNA binding protein 4 S homeolog): marker via orthology, IEA based on CHD4 (Hsa)
- clu.L (clusterin L homeolog): implicated via orthology, IEA based on CLU (Hsa) | marker via orthology, IEA based on CLU (Hsa)
- crkl.L (v-crk avian sarcoma virus CT10 oncogene homolog-like L homeolog): marker via orthology, IEA based on CRKL (Hsa)
- crkl.S (v-crk avian sarcoma virus CT10 oncogene homolog-like S homeolog): marker via orthology, IEA based on CRKL (Hsa)
- ctnna1.L (catenin alpha 1 L homeolog): marker via orthology, IEA based on CTNNA1 (Hsa)
- ctnna1.S (catenin alpha 1 S homeolog): marker via orthology, IEA based on CTNNA1 (Hsa)
- ctnnb1.L (catenin beta 1 L homeolog): marker via orthology, IEA based on CTNNB1 (Hsa)
- ctnnb1.S (catenin beta 1 S homeolog): marker via orthology, IEA based on CTNNB1 (Hsa)
- erbb2.L (erb-b2 receptor tyrosine kinase 2 L homeolog): implicated via orthology, IEA based on ERBB2 (Hsa) | marker via orthology, IEA based on ERBB2 (Hsa)
- erbb2.S (erb-b2 receptor tyrosine kinase 2 S homeolog): implicated via orthology, IEA based on ERBB2 (Hsa) | marker via orthology, IEA based on ERBB2 (Hsa)
- erbb3.L (erb-b2 receptor tyrosine kinase 3 L homeolog): implicated via orthology, IEA based on ERBB3 (Hsa) | marker via orthology, IEA based on ERBB3 (Hsa)
- erbb3.S (erb-b2 receptor tyrosine kinase 3 S homeolog): marker via orthology, IEA based on ERBB3 (Hsa) | implicated via orthology, IEA based on ERBB3 (Hsa)
- erbb4.L (erb-b2 receptor tyrosine kinase 4 L homeolog): implicated via orthology, IEA based on ERBB4 (Hsa) | marker via orthology, IEA based on ERBB4 (Hsa)
- erbb4.S (erb-b2 receptor tyrosine kinase 4 S homeolog): implicated via orthology, IEA based on ERBB4 (Hsa) | marker via orthology, IEA based on ERBB4 (Hsa)
- ercc2.L (excision repair cross-complementation group 2 L homeolog): implicated via orthology, IEA based on ERCC2 (Hsa)
- esr1.L (estrogen receptor 1 L homeolog): implicated via orthology, IEA based on ESR1 (Hsa)
- esr1.S (estrogen receptor 1 S homeolog): implicated via orthology, IEA based on ESR1 (Hsa)
- esr2.L (estrogen receptor 2 L homeolog): marker via orthology, IEA based on ESR2 (Hsa)
- faslg.L (Fas ligand L homeolog): implicated via orthology, IEA based on FASLG (Hsa) | marker via orthology, IEA based on FASLG (Hsa)
- faslg.S (Fas ligand S homeolog): implicated via orthology, IEA based on FASLG (Hsa) | marker via orthology, IEA based on FASLG (Hsa)
- fhit.L (fragile histidine triad L homeolog): implicated via orthology, IEA based on FHIT (Hsa) | marker via orthology, IEA based on FHIT (Hsa)
- fhit.S (fragile histidine triad S homeolog): implicated via orthology, IEA based on FHIT (Hsa) | marker via orthology, IEA based on FHIT (Hsa)
- flt1.L (fms-related tyrosine kinase 1 L homeolog): marker via orthology, IEA based on FLT1 (Hsa)
- flt1.S (fms-related tyrosine kinase 1 S homeolog): marker via orthology, IEA based on FLT1 (Hsa)
- fosl1.L (FOS-like antigen 1 L homeolog): marker via orthology, IEA based on FOSL1 (Hsa)
- fosl1.S (FOS-like antigen 1 S homeolog): marker via orthology, IEA based on FOSL1 (Hsa)
- foxc1.L (forkhead box C1 L homeolog): implicated via orthology, IEA based on FOXC1 (Hsa)
- foxc1.S (forkhead box C1 S homeolog): implicated via orthology, IEA based on FOXC1 (Hsa)
- gstm1.S (glutathione S-transferase mu 1 S homeolog): implicated via orthology, IEA based on GSTM1 (Hsa)
- hif1a.L (hypoxia inducible factor 1 subunit alpha L homeolog): marker via orthology, IEA based on HIF1A (Hsa)
- hif1a.S (hypoxia inducible factor 1 subunit alpha S homeolog): marker via orthology, IEA based on HIF1A (Hsa)
- il6.L (interleukin 6 L homeolog): implicated via orthology, IEA based on IL6 (Hsa)
- il6.S (interleukin 6 S homeolog): implicated via orthology, IEA based on IL6 (Hsa)
- jup.L (junction plakoglobin L homeolog): marker via orthology, IEA based on JUP (Hsa)
- jup.S (junction plakoglobin S homeolog): marker via orthology, IEA based on JUP (Hsa)
- kat6a.L (K(lysine) acetyltransferase 6A L homeolog): marker via orthology, IEA based on KAT6A (Hsa)
- kat6a.S (K(lysine) acetyltransferase 6A S homeolog): marker via orthology, IEA based on KAT6A (Hsa)
- kdm4c.L (lysine (K)-specific demethylase 4C L homeolog): marker via orthology, IEA based on KDM4C (Hsa) | implicated via orthology, IEA based on KDM4C (Hsa)
- kdm4c.S (lysine (K)-specific demethylase 4C S homeolog): implicated via orthology, IEA based on KDM4C (Hsa) | marker via orthology, IEA based on KDM4C (Hsa)
- kdm5b.L (lysine demethylase 5B L homeolog): marker via orthology, IEA based on KDM5B (Hsa)
- kdm5b.S (lysine demethylase 5B S homeolog): marker via orthology, IEA based on KDM5B (Hsa)
- kiss1.S (kisspeptin S homeolog): marker via orthology, IEA based on KISS1 (Hsa)
- kit.L (KIT proto-oncogene receptor tyrosine kinase L homeolog): marker via orthology, IEA based on KIT (Hsa)
- kit.S (KIT proto-oncogene receptor tyrosine kinase S homeolog): marker via orthology, IEA based on KIT (Hsa)
- krasl.L (KRAS proto-oncogene, GTPase like L homeolog): implicated via orthology, IEA based on KRAS (Hsa)
- krasl.S (KRAS proto-oncogene, GTPase like S homeolog): implicated via orthology, IEA based on KRAS (Hsa)
- mad1l1.L (mitotic arrest deficient 1 like 1 L homeolog): implicated via orthology, IEA based on MAD1L1 (Hsa)
- map2k4.L (mitogen-activated protein kinase kinase 4 L homeolog): implicated via orthology, IEA based on MAP2K4 (Hsa)
- map2k4.S (mitogen-activated protein kinase kinase 4 S homeolog): implicated via orthology, IEA based on MAP2K4 (Hsa)
- mcph1.L (microcephalin 1 L homeolog): marker via orthology, IEA based on MCPH1 (Hsa)
- mcph1.S (microcephalin 1 S homeolog): marker via orthology, IEA based on MCPH1 (Hsa)
- mmp13.S (matrix metallopeptidase 13 S homeolog): marker via orthology, IEA based on MMP13 (Hsa)
- mmp2.S (matrix metallopeptidase 2 S homeolog): marker via orthology, IEA based on MMP2 (Hsa)
- mmp9.2.L (matrix metallopeptidase 9 gene 2 L homeolog): implicated via orthology, IEA based on MMP9 (Hsa) | marker via orthology, IEA based on MMP9 (Hsa)
- mmp9.2.S (matrix metallopeptidase 9 gene 2 S homeolog): implicated via orthology, IEA based on MMP9 (Hsa) | marker via orthology, IEA based on MMP9 (Hsa)
- mmp9.S (matrix metallopeptidase 9 gene 1 S homeolog): implicated via orthology, IEA based on MMP9 (Hsa) | marker via orthology, IEA based on MMP9 (Hsa)
- pak2.L (p21 protein (Cdc42/Rac)-activated kinase 2 L homeolog): implicated via orthology, IEA based on PAK2 (Hsa)
- pak2.S (p21 protein (Cdc42/Rac)-activated kinase 2 S homeolog): implicated via orthology, IEA based on PAK2 (Hsa)
- pcna.L (proliferating cell nuclear antigen L homeolog): marker via orthology, IEA based on PCNA (Hsa)
- pcna.S (proliferating cell nuclear antigen S homeolog): marker via orthology, IEA based on PCNA (Hsa)
- prkca.L (protein kinase C, alpha L homeolog): marker via orthology, IEA based on PRKCA (Hsa)
- prkca.S (protein kinase C, alpha S homeolog): marker via orthology, IEA based on PRKCA (Hsa)
- ptges.L (prostaglandin E synthase L homeolog): marker via orthology, IEA based on PTGES (Hsa)
- ptges.S (prostaglandin E synthase S homeolog): marker via orthology, IEA based on PTGES (Hsa)
- ptgs2.L (prostaglandin-endoperoxide synthase 2 L homeolog): marker via orthology, IEA based on PTGS2 (Hsa)
- ptgs2.S (prostaglandin-endoperoxide synthase 2S homeolog): marker via orthology, IEA based on PTGS2 (Hsa)
- ptk2.L (protein tyrosine kinase 2 L homeolog): marker via orthology, IEA based on PTK2 (Hsa)
- ptk2.S (protein tyrosine kinase 2 S homeolog): marker via orthology, IEA based on PTK2 (Hsa)
- rad50.L (RAD50 homolog, double strand break repair protein L homeolog): implicated via orthology, IEA based on RAD50 (Hsa)
- rad50.S (RAD50 homolog, double strand break repair protein S homeolog): implicated via orthology, IEA based on RAD50 (Hsa)
- rb1.S (retinoblastoma 1 S homeolog): implicated via orthology, IEA based on RB1 (Hsa) | marker via orthology, IEA based on RB1 (Hsa)
- rela.L (RELA proto-oncogene, NF-kB subunit L homeolog): implicated via orthology, IEA based on RELA (Hsa)
- rela.S (RELA proto-oncogene, NF-kB subunit S homeolog): implicated via orthology, IEA based on RELA (Hsa)
- shmt1.L (serine hydroxymethyltransferase 1 (soluble) L homeolog): implicated via orthology, IEA based on SHMT1 (Hsa)
- socs1.L (suppressor of cytokine signaling 1 L homeolog): implicated via orthology, IEA based on SOCS1 (Hsa)
- socs1.S (suppressor of cytokine signaling 1 S homeolog): implicated via orthology, IEA based on SOCS1 (Hsa)
- socs2.L (suppressor of cytokine signaling 2 L homeolog): marker via orthology, IEA based on SOCS2 (Hsa)
- socs2.S (suppressor of cytokine signaling 2 S homeolog): marker via orthology, IEA based on SOCS2 (Hsa)
- sod2.L (superoxide dismutase 2 L homeolog): implicated via orthology, IEA based on SOD2 (Hsa)
- sod2.S (superoxide dismutase 2 S homeolog): implicated via orthology, IEA based on SOD2 (Hsa)
- src.L (SRC proto-oncogene, non-receptor tyrosine kinase L homeolog): implicated via orthology, IEA based on SRC (Hsa)
- src.S (SRC proto-oncogene, non-receptor tyrosine kinase S homeolog): implicated via orthology, IEA based on SRC (Hsa)
- st14.L (suppression of tumorigenicity 14 L homeolog): marker via orthology, IEA based on ST14 (Hsa)
- st14.S (suppression of tumorigenicity 14 S homeolog): marker via orthology, IEA based on ST14 (Hsa)
- sult1a1.S (sulfotransferase family 1A member 1 S homeolog): implicated via orthology, IEA based on SULT1A1 (Hsa)
- tert.L (telomerase reverse transcriptase L homeolog): marker via orthology, IEA based on TERT (Hsa) | implicated via orthology, IEA based on TERT (Hsa)
- timp2.L (TIMP metallopeptidase inhibitor 2 L homeolog): marker via orthology, IEA based on TIMP2 (Hsa)
- timp2.S (TIMP metallopeptidase inhibitor 2 S homeolog): marker via orthology, IEA based on TIMP2 (Hsa)
- top2a.L (DNA topoisomerase II alpha L homeolog): implicated via orthology, IEA based on TOP2A (Hsa)
- tp53.L (tumor protein p53 L homeolog): implicated via orthology, IEA based on TP53 (Hsa)
- tp53.S (tumor protein p53 S homeolog): implicated via orthology, IEA based on TP53 (Hsa)
- tymp.L (thymidine phosphorylase L homeolog): marker via orthology, IEA based on TYMP (Hsa)
- vegfa.L (vascular endothelial growth factor A L homeolog): implicated via orthology, IEA based on VEGFA (Hsa)
- vegfa.S (vascular endothelial growth factor A S homeolog): implicated via orthology, IEA based on VEGFA (Hsa)
- xrcc1.L (X-ray repair complementing defective repair in Chinese hamster cells 1 L homeolog): implicated via orthology, IEA based on XRCC1 (Hsa)
- xrcc1.S (X-ray repair complementing defective repair in Chinese hamster cells 1 S homeolog): implicated via orthology, IEA based on XRCC1 (Hsa)

Disease: breast disease
A disease of anatomical entity that is located in the breast.
Identifier: DOID:3463
Synonyms: breast diseases; endocrine breast disease; endocrine breast diseases
Parent terms: is a skin disease
Child terms with annotated genes: ulnar-mammary syndrome (2); gynecomastia (6); Amastia (2); Breast Neoplasms (709)
